competitive fitness: decreased (part 20 of 27)
Saccharomyces cerevisiae S288C, Saccharomyces Genome Database phenotype annotations

The ability of a mutant strain to grow or survive under conditions of direct competition with wild type or other mutants.

Child terms with annotated genes: competitive fitness: decreased (ethanol) (1102); competitive fitness: decreased (nystatin) (126); competitive fitness: decreased (sodium chloride) (94); competitive fitness: decreased (galactose) (20); competitive fitness: decreased (glucitol) (15)

Genes whose perturbation gives this phenotype, continued:
- SKO1: null, competitive growth, minimal medium, Relative fitness score: 0.893 PMID:18622397; overexpression, competitive growth, decreased abundance within the barFLEX overexpression collection arrayed after 20 generations of poo PMID:23050238
- SKP2: null, competitive growth, minimal medium, Relative fitness score: 0.997 PMID:18622397; null, homozygous diploid, competitive growth, synthetic complete medium (SC) PMID:23103169
- SKS1: null, competitive growth, minimal medium, Relative fitness score: 0.997 PMID:18622397; null, homozygous diploid, competitive growth, synthetic complete medium (SC) PMID:23103169; null, homozygous diploid, competitive growth, synthetic oak exudate medium (OAK) PMID:23103169
- SKT5: null, systematic mutation set, alkaline conditions (pH 8) PMID:12140549; null, competitive growth, minimal medium, Relative fitness score: 0.979 PMID:18622397; null, homozygous diploid, competitive growth, YPD PMID:23103169; 4 more
- SKY1: null, systematic mutation set, alkaline conditions (pH 8) PMID:12140549; null, systematic mutation set, synthetic medium (minimal +his/leu/ura medium) PMID:12140549; null, systematic mutation set, synthetic medium (synthetic complete - lys medium) PMID:12140549; 8 more
- SLA1: null, homozygous diploid, competitive growth, YPD, Relative fitness score: 0.822 PMID:15716499; null, homozygous diploid, competitive growth, YPD (16 h) PMID:16738548; null, competitive growth, minimal medium, Relative fitness score: 0.777 PMID:18622397; 5 more
- SLC1: null, competitive growth, minimal medium, Relative fitness score: 0.975 PMID:18622397; null, homozygous diploid, competitive growth, glycerol medium (YPG) PMID:23103169; null, homozygous diploid, competitive growth, synthetic complete medium (SC) PMID:23103169; 1 more
- SLD2: reduction of function, competitive growth, minimal medium, Relative fitness score: 0.996 PMID:18622397
- SLF1: null, competitive growth, minimal medium, Relative fitness score: 0.997 PMID:18622397; overexpression, competitive growth, decreased abundance within the barFLEX overexpression collection arrayed after 20 generations of poo PMID:23050238
- SLG1: null, homozygous diploid, competitive growth, YPD, Relative fitness score: 0.842 PMID:15716499; null, competitive growth, minimal medium, Relative fitness score: 0.885 PMID:18622397; null, homozygous diploid, competitive growth, YPD PMID:23103169; 4 more
- SLH1: null, competitive growth, minimal medium, Relative fitness score: 0.979 PMID:18622397
- SLI15: null, heterozygous diploid, competitive growth, YPD, Relative fitness score: 0.959 PMID:15716499; null, homozygous diploid, competitive growth, YPD, Relative fitness score: 0.97 PMID:15716499; null, competitive growth, minimal medium, Relative fitness score: 0.997 PMID:18622397; 1 more
- SLK19: null, competitive growth, minimal medium, Relative fitness score: 0.995 PMID:18622397; null, homozygous diploid, competitive growth, synthetic oak exudate medium (OAK) PMID:23103169
- SLM1: overexpression, competitive growth, decreased abundance within the barFLEX overexpression collection arrayed after 20 generations of poo PMID:23050238; null, homozygous diploid, competitive growth, synthetic oak exudate medium (OAK) PMID:23103169
- SLM2: null, systematic mutation set, synthetic complete medium (SC) PMID:12140549; null, competitive growth, minimal medium, Relative fitness score: 0.985 PMID:18622397; overexpression, competitive growth, decreased abundance within the barFLEX overexpression collection arrayed after 20 generations of poo PMID:23050238
- SLM3: null, homozygous diploid, competitive growth, YPD, Relative fitness score: 0.919 PMID:15716499; null, competitive growth, minimal medium, Relative fitness score: 0.854 PMID:18622397; null, homozygous diploid, competitive growth, YPD PMID:23103169; 4 more
- SLM4: null, homozygous diploid, competitive growth, YPD, Relative fitness score: 0.952 PMID:15716499; null, homozygous diploid, competitive growth, YPD (16 h) PMID:16738548; null, homozygous diploid, competitive growth, YPD PMID:23103169; 3 more
- SLM5: null, homozygous diploid, competitive growth, YPD, Relative fitness score: 0.887 PMID:15716499; null, homozygous diploid, competitive growth, YPD PMID:23103169; null, homozygous diploid, competitive growth, glycerol medium (YPG) PMID:23103169; 3 more
- SLM6 (Slm6p): null, competitive growth, minimal medium, Relative fitness score: 0.781 PMID:18622397; null, competitive growth PMID:21191185; null, homozygous diploid, competitive growth, YPD PMID:23103169; 4 more
- SLN1: reduction of function, competitive growth, minimal medium, Relative fitness score: 0.978 PMID:18622397
- SLP1 (Slp1p): null, competitive growth, minimal medium, Relative fitness score: 0.97 PMID:18622397
- SLS1: null, homozygous diploid, competitive growth, YPD, Relative fitness score: 0.806 PMID:15716499; overexpression, competitive growth, decreased abundance within the barFLEX overexpression collection arrayed after 20 generations of poo PMID:23050238; null, homozygous diploid, competitive growth, YPD PMID:23103169; 3 more
- SLT2: null, systematic mutation set, alkaline conditions (pH 8) PMID:12140549; null, systematic mutation set, synthetic medium (synthetic complete - trp medium) PMID:12140549; null, competitive growth, minimal medium, Relative fitness score: 0.935 PMID:18622397
- SLU7: reduction of function, competitive growth, minimal medium, Relative fitness score: 0.981 PMID:18622397
- SLX5: null, homozygous diploid, competitive growth, YPD, Relative fitness score: 0.917 PMID:15716499; null, competitive growth, minimal medium, Relative fitness score: 0.953 PMID:18622397; null, homozygous diploid, competitive growth, YPD PMID:23103169; 3 more
- SLX8: null, homozygous diploid, competitive growth, YPD, Relative fitness score: 0.842 PMID:15716499; null, competitive growth, minimal medium, Relative fitness score: 0.93 PMID:18622397; null, homozygous diploid, competitive growth, YPD PMID:23103169; 4 more
- SLX9: null, homozygous diploid, competitive growth, YPD, Relative fitness score: 0.876 PMID:15716499; null, homozygous diploid, competitive growth, YPD (16 h) PMID:16738548; null, competitive growth, minimal medium, Relative fitness score: 0.877 PMID:18622397; 4 more
- SLZ1: null, homozygous diploid, competitive growth, rich medium (YPD) w/6% ethanol (ETH) PMID:23103169; null, homozygous diploid, competitive growth, synthetic oak exudate medium (OAK) PMID:23103169
- SMA2 (Sma2p): null, competitive growth, minimal medium, Relative fitness score: 0.99 PMID:18622397; null, homozygous diploid, competitive growth, conditions that mimic Phase I of a batch fermentation (equiv PMID:24040173
- SMC1: null, heterozygous diploid, competitive growth, YPD, Relative fitness score: 0.917 PMID:15716499; reduction of function, competitive growth, minimal medium, Relative fitness score: 0.979 PMID:18622397; overexpression, competitive growth, decreased abundance within the barFLEX overexpression collection arrayed after 20 generations of poo PMID:23050238
- SMC3: reduction of function, competitive growth, minimal medium, Relative fitness score: 0.997 PMID:18622397
- SMC5: reduction of function, competitive growth, minimal medium, Relative fitness score: 0.995 PMID:18622397
- SMD1: reduction of function, competitive growth, minimal medium, Relative fitness score: 0.837 PMID:18622397
- SMD2: null, heterozygous diploid, competitive growth, YPD, Relative fitness score: 0.954 PMID:15716499
- SME1: reduction of function, competitive growth, minimal medium, Relative fitness score: 0.993 PMID:18622397
- SMF1: null, competitive growth, minimal medium, Relative fitness score: 0.983 PMID:18622397
- SMF2: null, competitive growth, minimal medium, Relative fitness score: 0.996 PMID:18622397; overexpression, competitive growth, decreased abundance within the barFLEX overexpression collection arrayed after 20 generations of poo PMID:23050238
- SMF3: null, competitive growth, minimal medium, Relative fitness score: 0.99 PMID:18622397; null, homozygous diploid, competitive growth, conditions that mimic Phase II of a batch fermentation (equi PMID:24040173
- SMI1: null, homozygous diploid, competitive growth, YPD, Relative fitness score: 0.959 PMID:15716499; null, homozygous diploid, competitive growth, YPD (16 h) PMID:16738548; null, competitive growth, minimal medium, Relative fitness score: 0.878 PMID:18622397; 5 more
- SMK1: null, competitive growth, minimal medium, Relative fitness score: 0.995 PMID:18622397
- SML1: null, homozygous diploid, competitive growth, glycerol medium (YPG) PMID:23103169
- SMM1: null, competitive growth, minimal medium, Relative fitness score: 0.989 PMID:18622397
- SMP1 (Smp1p): null, competitive growth, minimal medium, Relative fitness score: 0.967 PMID:18622397; overexpression, competitive growth, decreased abundance within the barFLEX overexpression collection arrayed after 20 generations of poo PMID:23050238
- SMP3: reduction of function, competitive growth, minimal medium, Relative fitness score: 0.994 PMID:18622397
- SMT1: null, competitive growth, minimal medium, Relative fitness score: 0.974 PMID:18622397; overexpression, competitive growth, decreased abundance within the barFLEX overexpression collection arrayed after 20 generations of poo PMID:23050238
- SMT3: reduction of function, competitive growth, minimal medium, Relative fitness score: 0.930 PMID:18622397
- SMU2: null, competitive growth, minimal medium, Relative fitness score: 0.998 PMID:18622397
- SMY1: null, homozygous diploid, competitive growth, synthetic complete medium (SC) PMID:23103169; null, homozygous diploid, competitive growth, synthetic oak exudate medium (OAK) PMID:23103169
- SMY2: null, competitive growth, minimal medium, Relative fitness score: 0.983 PMID:18622397; null, homozygous diploid, competitive growth, synthetic complete medium (SC) PMID:23103169
- SNA2: null, competitive growth, minimal medium, Relative fitness score: 0.989 PMID:18622397; null, homozygous diploid, competitive growth, glycerol medium (YPG) PMID:23103169
- SNC2: null, homozygous diploid, competitive growth, YPD, Relative fitness score: 0.969 PMID:15716499; null, competitive growth, minimal medium, Relative fitness score: 0.932 PMID:18622397; overexpression, competitive growth, decreased abundance within the barFLEX overexpression collection arrayed after 20 generations of poo PMID:23050238; 5 more
- SND1: null, competitive growth, minimal medium, Relative fitness score: 0.902 PMID:18622397; null, homozygous diploid, competitive growth, rich medium (YPD) w/6% ethanol (ETH) PMID:23103169; null, homozygous diploid, competitive growth, synthetic complete medium (SC) PMID:23103169; 1 more
- SND2: null, systematic mutation set, alkaline conditions (pH 8) PMID:12140549; null, systematic mutation set, synthetic medium (minimal +his/leu/ura medium) PMID:12140549; null, homozygous diploid, competitive growth, YPD, Relative fitness score: 0.966 PMID:15716499
- SND3 (Snd3p): null, systematic mutation set, alkaline conditions (pH 8) PMID:12140549; null, homozygous diploid, competitive growth, YPD, Relative fitness score: 0.828 PMID:15716499; null, homozygous diploid, competitive growth, YPD (16 h) PMID:16738548; 6 more
- SNF1: null, homozygous diploid, competitive growth, YPD, Relative fitness score: 0.911 PMID:15716499; null, competitive growth, minimal medium, Relative fitness score: 0.828 PMID:18622397; null, homozygous diploid, competitive growth, YPD PMID:23103169; 4 more
- SNF11: null, competitive growth, minimal medium, Relative fitness score: 0.999 PMID:18622397; null, homozygous diploid, competitive growth, synthetic oak exudate medium (OAK) PMID:23103169
- SNF2: null, homozygous diploid, competitive growth, YPD, Relative fitness score: 0.867 PMID:15716499; null, homozygous diploid, competitive growth, YPD (16 h) PMID:16738548; null, homozygous diploid, competitive growth, YPD PMID:23103169; 5 more
- SNF3: null, homozygous diploid, competitive growth, YPD, Relative fitness score: 0.961 PMID:15716499; null, homozygous diploid, competitive growth, YPD (16 h) PMID:16738548; null, homozygous diploid, competitive growth, YPD PMID:23103169; 4 more
- SNF4: null, homozygous diploid, competitive growth, YPD, Relative fitness score: 0.952 PMID:15716499; null, homozygous diploid, competitive growth, YPD (16 h) PMID:16738548; null, competitive growth, minimal medium, Relative fitness score: 0.879 PMID:18622397; 5 more
- SNF5: null, homozygous diploid, competitive growth, YPD, Relative fitness score: 0.893 PMID:15716499; null, competitive growth, minimal medium, Relative fitness score: 0.993 PMID:18622397; overexpression, competitive growth, decreased abundance within the barFLEX overexpression collection arrayed after 20 generations of poo PMID:23050238; 5 more
- SNF6: null, homozygous diploid, competitive growth, YPD, Relative fitness score: 0.882 PMID:15716499; null, competitive growth, minimal medium, Relative fitness score: 0.963 PMID:18622397; null, homozygous diploid, competitive growth, YPD PMID:23103169; 4 more
- SNF7 (ESCRT-III subunit protein SNF7): null, homozygous diploid, competitive growth, YPD PMID:23103169; null, homozygous diploid, competitive growth, glycerol medium (YPG) PMID:23103169; null, homozygous diploid, competitive growth, rich medium (YPD) w/6% ethanol (ETH) PMID:23103169; 2 more
- SNF8: null, homozygous diploid, competitive growth, YPD, Relative fitness score: 0.963 PMID:15716499; null, homozygous diploid, competitive growth, YPD (16 h) PMID:16738548; null, homozygous diploid, competitive growth, YPD PMID:23103169; 4 more
- SNI445: null, competitive growth, minimal medium, Relative fitness score: 0.991 PMID:18622397
- SNL1: null, competitive growth, minimal medium, Relative fitness score: 0.997 PMID:18622397
- SNM1: reduction of function, competitive growth, minimal medium, Relative fitness score: 0.975 PMID:18622397
- SNN1: null, competitive growth, minimal medium, Relative fitness score: 0.967 PMID:18622397; null, homozygous diploid, competitive growth, synthetic oak exudate medium (OAK) PMID:23103169
- SNO4: null, competitive growth, minimal medium, Relative fitness score: 0.999 PMID:18622397
- SNQ2: null, competitive growth, minimal medium, Relative fitness score: 0.999 PMID:18622397; null, homozygous diploid, competitive growth, glycerol medium (YPG) PMID:23103169; null, homozygous diploid, competitive growth, synthetic complete medium (SC) PMID:23103169; 1 more
- SNT1: null, systematic mutation set, alkaline conditions (pH 8) PMID:12140549; null, systematic mutation set, synthetic complete medium (SC) PMID:12140549; null, competitive growth, minimal medium, Relative fitness score: 0.841 PMID:18622397; 5 more
- SNT309: null, homozygous diploid, competitive growth, YPD, Relative fitness score: 0.812 PMID:15716499; null, homozygous diploid, competitive growth, YPD PMID:23103169; null, homozygous diploid, competitive growth, glycerol medium (YPG) PMID:23103169; 3 more
- SNU114: reduction of function, competitive growth, minimal medium, Relative fitness score: 0.982 PMID:18622397
- SNU56: reduction of function, competitive growth, minimal medium, Relative fitness score: 0.998 PMID:18622397
- SNU66: null, homozygous diploid, competitive growth, YPD, Relative fitness score: 0.969 PMID:15716499; null, competitive growth, minimal medium, Relative fitness score: 0.954 PMID:18622397; null, homozygous diploid, competitive growth, YPD PMID:23103169; 1 more
- SNX3: null, competitive growth, minimal medium, Relative fitness score: 0.946 PMID:18622397; null, homozygous diploid, competitive growth, synthetic oak exudate medium (OAK) PMID:23103169
- SNX4 (Snx4p): null, homozygous diploid, competitive growth, glycerol medium (YPG) PMID:23103169; null, homozygous diploid, competitive growth, synthetic complete medium (SC) PMID:23103169; null, homozygous diploid, competitive growth, synthetic oak exudate medium (OAK) PMID:23103169
- SNX41: null, competitive growth, minimal medium, Relative fitness score: 0.968 PMID:18622397; null, homozygous diploid, competitive growth, glycerol medium (YPG) PMID:23103169; null, homozygous diploid, competitive growth, synthetic complete medium (SC) PMID:23103169; 1 more
- SNZ1: null, competitive growth, minimal medium, Relative fitness score: 0.995 PMID:18622397
- SNZ2: null, competitive growth, minimal medium, Relative fitness score: 0.957 PMID:18622397
- SOA1: null, competitive growth, minimal medium, Relative fitness score: 0.984 PMID:18622397
- SOD1: null, homozygous diploid, competitive growth, YPD, Relative fitness score: 0.855 PMID:15716499
- SOD2: null, competitive growth, minimal medium, Relative fitness score: 0.939 PMID:18622397; null, homozygous diploid, competitive growth, YPD PMID:23103169; null, homozygous diploid, competitive growth, glycerol medium (YPG) PMID:23103169; 3 more
- SOG2: reduction of function, competitive growth, minimal medium, Relative fitness score: 0.996 PMID:18622397
- SOH1: null, homozygous diploid, competitive growth, YPD, Relative fitness score: 0.891 PMID:15716499; null, homozygous diploid, competitive growth, YPD (16 h) PMID:16738548; null, competitive growth, minimal medium, Relative fitness score: 0.75 PMID:18622397; 5 more
- SOK1: null, competitive growth, minimal medium, Relative fitness score: 0.98 PMID:18622397; null, competitive growth PMID:21191185; null, homozygous diploid, competitive growth, glycerol medium (YPG) PMID:23103169
- SOK2: null, competitive growth, minimal medium, Relative fitness score: 0.984 PMID:18622397; null, homozygous diploid, competitive growth, YPD PMID:23103169; null, homozygous diploid, competitive growth, glycerol medium (YPG) PMID:23103169; 2 more
- SOL1: null, competitive growth, minimal medium, Relative fitness score: 0.993 PMID:18622397; overexpression, competitive growth, decreased abundance within the barFLEX overexpression collection arrayed after 20 generations of poo PMID:23050238
- SOL2: null, homozygous diploid, competitive growth, synthetic complete medium (SC) PMID:23103169
- SOL3: null, competitive growth, minimal medium, Relative fitness score: 0.981 PMID:18622397
- SOL4: null, competitive growth, minimal medium, Relative fitness score: 0.967 PMID:18622397; null, homozygous diploid, competitive growth, synthetic oak exudate medium (OAK) PMID:23103169
- SOP4: null, competitive growth, minimal medium, Relative fitness score: 0.983 PMID:18622397; null, homozygous diploid, competitive growth, YPD PMID:23103169; null, homozygous diploid, competitive growth, synthetic oak exudate medium (OAK) PMID:23103169; 1 more
- SOV1: null, homozygous diploid, competitive growth, YPD, Relative fitness score: 0.871 PMID:15716499; overexpression, competitive growth, decreased abundance within the barFLEX overexpression collection arrayed after 20 generations of poo PMID:23050238; null, homozygous diploid, competitive growth, YPD PMID:23103169; 4 more
- SPA2: null, homozygous diploid, competitive growth, glycerol medium (YPG) PMID:23103169; null, homozygous diploid, competitive growth, rich medium (YPD) w/6% ethanol (ETH) PMID:23103169; null, homozygous diploid, competitive growth, synthetic complete medium (SC) PMID:23103169; 1 more
- SPB1: reduction of function, competitive growth, minimal medium, Relative fitness score: 0.997 PMID:18622397
- SPB4: reduction of function, competitive growth, minimal medium, Relative fitness score: 0.834 PMID:18622397
- SPC110: overexpression, competitive growth, decreased abundance within the barFLEX overexpression collection arrayed after 20 generations of poo PMID:23050238
- SPC19: reduction of function, competitive growth, minimal medium, Relative fitness score: 0.990 PMID:18622397
- SPC2: null, competitive growth, minimal medium, Relative fitness score: 0.995 PMID:18622397; null, homozygous diploid, competitive growth, synthetic oak exudate medium (OAK) PMID:23103169
- SPC24: reduction of function, competitive growth, minimal medium, Relative fitness score: 0.989 PMID:18622397
- SPC29: reduction of function, competitive growth, minimal medium, Relative fitness score: 0.995 PMID:18622397
- SPC3: reduction of function, competitive growth, minimal medium, Relative fitness score: 0.985 PMID:18622397
- SPC34: reduction of function, competitive growth, minimal medium, Relative fitness score: 0.963 PMID:18622397
- SPC72: null, homozygous diploid, competitive growth, YPD, Relative fitness score: 0.877 PMID:15716499; null, homozygous diploid, competitive growth, YPD PMID:23103169; null, homozygous diploid, competitive growth, glycerol medium (YPG) PMID:23103169; 3 more
- SPC97 (gamma-tubulin-complex subunit SPC97): null, heterozygous diploid, competitive growth, YPD, Relative fitness score: 0.941 PMID:15716499; overexpression, competitive growth, decreased abundance within the barFLEX overexpression collection arrayed after 20 generations of poo PMID:23050238
- SPC98: null, heterozygous diploid, competitive growth, YPD, Relative fitness score: 0.961 PMID:15716499
- SPE1 (ornithine decarboxylase SPE1): null, competitive growth, minimal medium, Relative fitness score: 0.899 PMID:18622397; null, homozygous diploid, competitive growth, synthetic complete medium (SC) PMID:23103169; null, homozygous diploid, competitive growth, conditions that mimic Phase II of a batch fermentation (equi PMID:24040173
- SPE2: null, homozygous diploid, competitive growth, synthetic complete medium (SC) PMID:23103169; null, homozygous diploid, competitive growth, synthetic oak exudate medium (OAK) PMID:23103169
- SPE3: null, homozygous diploid, competitive growth, synthetic complete medium (SC) PMID:23103169
- SPE4: null, competitive growth, minimal medium, Relative fitness score: 0.946 PMID:18622397
- SPF1: null, systematic mutation set, alkaline conditions (pH 8) PMID:12140549; null, homozygous diploid, competitive growth, YPD, Relative fitness score: 0.936 PMID:15716499; null, homozygous diploid, competitive growth, YPD (16 h) PMID:16738548; 7 more
- SPG5: null, competitive growth, minimal medium, Relative fitness score: 0.997 PMID:18622397; null, homozygous diploid, competitive growth, synthetic oak exudate medium (OAK) PMID:23103169
- SPH1: null, competitive growth, minimal medium, Relative fitness score: 0.975 PMID:18622397
- SPN1: null, heterozygous diploid, competitive growth, YPD, Relative fitness score: 0.952 PMID:15716499; reduction of function, competitive growth, minimal medium, Relative fitness score: 0.842 PMID:18622397
- SPO11: null, competitive growth, minimal medium, Relative fitness score: 0.996 PMID:18622397
- SPO12: null, competitive growth, minimal medium, Relative fitness score: 0.997 PMID:18622397
- SPO14: null, homozygous diploid, competitive growth, synthetic complete medium (SC) PMID:23103169
- SPO16: null, systematic mutation set, synthetic complete medium (SC) PMID:12140549
- SPO19: null, homozygous diploid, competitive growth, conditions that mimic Phase II of a batch fermentation (equi PMID:24040173
- SPO20: null, competitive growth, minimal medium, Relative fitness score: 0.996 PMID:18622397
- SPO21: null, competitive growth, minimal medium, Relative fitness score: 0.98 PMID:18622397
- SPO23: overexpression, competitive growth, decreased abundance within the barFLEX overexpression collection arrayed after 20 generations of poo PMID:23050238
- SPO7: null, homozygous diploid, competitive growth, YPD, Relative fitness score: 0.942 PMID:15716499; null, homozygous diploid, competitive growth, YPD (16 h) PMID:16738548; null, homozygous diploid, competitive growth, YPD PMID:23103169; 3 more
- SPO74: null, competitive growth, minimal medium, Relative fitness score: 0.996 PMID:18622397
- SPO77: overexpression, competitive growth, decreased abundance within the barFLEX overexpression collection arrayed after 20 generations of poo PMID:23050238
- SPP1 (Spp1p): null, homozygous diploid, competitive growth, YPD PMID:23103169; null, homozygous diploid, competitive growth, glycerol medium (YPG) PMID:23103169; null, homozygous diploid, competitive growth, rich medium (YPD) w/6% ethanol (ETH) PMID:23103169; 1 more
- SPP2: reduction of function, competitive growth, minimal medium, Relative fitness score: 0.955 PMID:18622397
- SPP41: reduction of function, competitive growth, minimal medium, Relative fitness score: 0.992 PMID:18622397
- SPR1: null, competitive growth, minimal medium, Relative fitness score: 0.974 PMID:18622397; null, homozygous diploid, competitive growth, synthetic oak exudate medium (OAK) PMID:23103169
- SPS1: null, competitive growth PMID:21191185; null, homozygous diploid, competitive growth, synthetic oak exudate medium (OAK) PMID:23103169
- SPS18: null, competitive growth, minimal medium, Relative fitness score: 0.989 PMID:18622397; null, homozygous diploid, competitive growth, rich medium (YPD) w/6% ethanol (ETH) PMID:23103169; null, homozygous diploid, competitive growth, synthetic oak exudate medium (OAK) PMID:23103169
- SPS2: null, competitive growth, minimal medium, Relative fitness score: 0.959 PMID:18622397
- SPS22: overexpression, competitive growth, decreased abundance within the barFLEX overexpression collection arrayed after 20 generations of poo PMID:23050238
- SPS4: null, competitive growth, minimal medium, Relative fitness score: 0.996 PMID:18622397
- SPT10: null, homozygous diploid, competitive growth, YPD, Relative fitness score: 0.919 PMID:15716499; null, homozygous diploid, competitive growth, YPD PMID:23103169; null, homozygous diploid, competitive growth, glycerol medium (YPG) PMID:23103169; 3 more
- SPT14: reduction of function, competitive growth, minimal medium, Relative fitness score: 0.919 PMID:18622397
- SPT2: null, competitive growth, minimal medium, Relative fitness score: 0.945 PMID:18622397; null, homozygous diploid, competitive growth, glycerol medium (YPG) PMID:23103169; null, homozygous diploid, competitive growth, rich medium (YPD) w/6% ethanol (ETH) PMID:23103169
- SPT20: null, homozygous diploid, competitive growth, YPD PMID:23103169; null, homozygous diploid, competitive growth, glycerol medium (YPG) PMID:23103169; null, homozygous diploid, competitive growth, rich medium (YPD) w/6% ethanol (ETH) PMID:23103169; 2 more
- SPT21: null, homozygous diploid, competitive growth, YPD, Relative fitness score: 0.862 PMID:15716499; null, competitive growth, minimal medium, Relative fitness score: 0.844 PMID:18622397; overexpression, competitive growth, decreased abundance within the barFLEX overexpression collection arrayed after 20 generations of poo PMID:23050238; 5 more
- SPT23: overexpression, competitive growth, decreased abundance within the barFLEX overexpression collection arrayed after 20 generations of poo PMID:23050238
- SPT3: null, homozygous diploid, competitive growth, YPD, Relative fitness score: 0.921 PMID:15716499; null, homozygous diploid, competitive growth, YPD (16 h) PMID:16738548; null, competitive growth, minimal medium, Relative fitness score: 0.602 PMID:18622397
- SPT4: null, homozygous diploid, competitive growth, YPD, Relative fitness score: 0.919 PMID:15716499; null, homozygous diploid, competitive growth, YPD (16 h) PMID:16738548; null, competitive growth PMID:21191185; 5 more
- SPT5: reduction of function, competitive growth, minimal medium, Relative fitness score: 0.987 PMID:18622397; overexpression, competitive growth, decreased abundance within the barFLEX overexpression collection arrayed after 20 generations of poo PMID:23050238
- SPT6: overexpression, competitive growth, decreased abundance within the barFLEX overexpression collection arrayed after 20 generations of poo PMID:23050238
- SPT7: overexpression, competitive growth, decreased abundance within the barFLEX overexpression collection arrayed after 20 generations of poo PMID:23050238
- SPT8: null, systematic mutation set, synthetic medium (synthetic complete - trp medium) PMID:12140549; null, competitive growth, minimal medium, Relative fitness score: 0.88 PMID:18622397; null, homozygous diploid, competitive growth, YPD PMID:23103169; 2 more
- SQS1 (Sqs1p): null, competitive growth, minimal medium, Relative fitness score: 0.979 PMID:18622397; overexpression, competitive growth, decreased abundance within the barFLEX overexpression collection arrayed after 20 generations of poo PMID:23050238; null, homozygous diploid, competitive growth, YPD PMID:23103169; 2 more
- SQT1: reduction of function, competitive growth, minimal medium, Relative fitness score: 0.994 PMID:18622397
- SRB2: null, homozygous diploid, competitive growth, YPD, Relative fitness score: 0.803 PMID:15716499; null, homozygous diploid, competitive growth, YPD (16 h) PMID:16738548; null, competitive growth, minimal medium, Relative fitness score: 0.656 PMID:18622397; 5 more
- SRB4: reduction of function, competitive growth, minimal medium, Relative fitness score: 0.997 PMID:18622397
- SRB5: null, homozygous diploid, competitive growth, YPD, Relative fitness score: 0.819 PMID:15716499; null, homozygous diploid, competitive growth, YPD PMID:23103169; null, homozygous diploid, competitive growth, glycerol medium (YPG) PMID:23103169; 3 more
- SRB7 (Srb7p): null, heterozygous diploid, competitive growth, YPD, Relative fitness score: 0.969 PMID:15716499; reduction of function, competitive growth, minimal medium, Relative fitness score: 0.750 PMID:18622397
- SRB8: null, homozygous diploid, competitive growth, YPD, Relative fitness score: 0.889 PMID:15716499; null, homozygous diploid, competitive growth, YPD (16 h) PMID:16738548; null, competitive growth, minimal medium, Relative fitness score: 0.625 PMID:18622397; 5 more
- SRC1: null, competitive growth, minimal medium, Relative fitness score: 0.985 PMID:18622397; null, homozygous diploid, competitive growth, YPD PMID:23103169; null, homozygous diploid, competitive growth, glycerol medium (YPG) PMID:23103169; 3 more
- SRF1 (phospholipase D regulator): null, systematic mutation set, alkaline conditions (pH 8) PMID:12140549; null, competitive growth, minimal medium, Relative fitness score: 0.992 PMID:18622397; null, homozygous diploid, competitive growth, rich medium (YPD) w/6% ethanol (ETH) PMID:23103169; 2 more
- SRM1: reduction of function, competitive growth, minimal medium, Relative fitness score: 0.997 PMID:18622397
